peptide hormone secretion
Homo sapiens, Harmonizome dataset GO Biological Process Annotations 2015

The regulated release of a peptide hormone from a cell. (Gene Ontology, GO_0030072)

Link: http://amigo.geneontology.org/amigo/term/GO:0030072
Set type: biological process

Genes (56):
ACVR2B ANXA1 AQP1 CACNA1C CAMK2G CARTPT CDK16 CPLX1 CPLX3 CRHR1 CYB5R4 EDN1 EDN3 EIF2AK3 EXOC3L1 FAM3B FFAR1 FKBP1B GAL GHRH GHRHR GHRL GHSR GPR119 HNF1B
HTT IL1RN IL6 ILDR2 LEP LTBP4 MAFA MC4R MYO5A NEUROD1 NPFF PCLO PDX1 PTPRN RAB11B RAB11FIP2 RAB11FIP5 RAB1A RAPGEF4 RIMS2 SLC18A2 SLC30A8 SMAD2 SMPD3 SNX19
STXBP3 TACR2 TRPV4 UBE2Q1 VGF VIP
